microRNA set: synaptic growth at neuromuscular junction
Species: Homo sapiens
Database: miEAA, miRPathDB GO Biological process mature

microRNAs (3):
- hsa-miR-101-3p
- hsa-miR-144-3p
- hsa-miR-605-5p
